# RNA methyltransferase activity (GO:0008173)

Organism: Homo sapiens
Source: miEAA, GO Annotations indirect mature

microRNAs (63):
hsa-let-7a-5p hsa-miR-1247-3p hsa-miR-125b-5p hsa-miR-1273h-5p hsa-miR-1292-3p hsa-miR-139-5p hsa-miR-149-3p hsa-miR-151a-5p hsa-miR-151b hsa-miR-16-5p hsa-miR-181b-5p hsa-miR-1827 hsa-miR-183-5p hsa-miR-193b-3p hsa-miR-196b-5p hsa-miR-197-3p hsa-miR-216b-5p hsa-miR-25-5p hsa-miR-30b-3p hsa-miR-3150b-3p hsa-miR-3192-5p hsa-miR-33a-3p hsa-miR-3689a-3p hsa-miR-3689b-3p hsa-miR-3689c
hsa-miR-3689d hsa-miR-4327 hsa-miR-4537 hsa-miR-455-3p hsa-miR-455-5p hsa-miR-4633-3p hsa-miR-4649-3p hsa-miR-4722-5p hsa-miR-4728-5p hsa-miR-4768-3p hsa-miR-4784 hsa-miR-490-3p hsa-miR-539-5p hsa-miR-5680 hsa-miR-6134 hsa-miR-6499-3p hsa-miR-6500-5p hsa-miR-6516-5p hsa-miR-671-5p hsa-miR-6716-5p hsa-miR-6779-5p hsa-miR-6780a-5p hsa-miR-6785-5p hsa-miR-6799-5p hsa-miR-6808-5p
hsa-miR-6817-3p hsa-miR-6851-5p hsa-miR-6873-3p hsa-miR-6874-5p hsa-miR-6880-5p hsa-miR-6883-5p hsa-miR-6893-5p hsa-miR-7-5p hsa-miR-7106-5p hsa-miR-7110-3p hsa-miR-7851-3p hsa-miR-877-3p hsa-miR-940
